Organism: Danio rerio
Source: Gene Ontology annotations
Aspect: biological process
Evidence codes: IBA biological aspect of ancestor

Genes annotated directly: involved in, IBA (4):
- rela (RELA proto-oncogene, NF-kB subunit a)
- sele (selectin E)
- timp4.2 (TIMP metallopeptidase inhibitor 4, tandem duplicate 2)
- timp4.3 (TIMP metallopeptidase inhibitor 4, tandem duplicate 3)

Further genes annotated to more specific terms (120):
ackr3a, ackr4a, ackr4b, adipor1a, ccr11.1, ccr12a, ccr12b.1, ccr12b.2, ccr2, ccr6a, ccr6b, ccr8.1, ccr8.2, ccr9a, ccr9b, cd44a, cd44b, chuk, cntf, crfb2, csf1ra, csf1rb, cxcl8b.1, cxcr1, cxcr2,
cxcr3.1, cxcr3.2, cxcr3.3, cxcr5, dapk1, edar, epoa, epob, f3b, foxh1, gpr75, ifit11, ifit12, ifit15, ifng1r, ifngr1, ifnphi3, ikbkb, il11ra, il12ba, il12bb, il16, il17ra1a, il17rb, il17rc,
il17rd, il17rel, il1rap, il1rapl1a, il1rapl2, il20ra, il21r.1, il21r.2, il2rb, il2rgb, il4r.1, il4r.2, il6r, il7r, irak1, irak3, irf5, jagn1a, jagn1b, jak1, jak3, kita, kitb, lepr, lifra,
lifrb, lrch1, nfkbiaa, nsmaf, prlra, prlrb, rbmx, ripor2, rxfp3.2a, rxfp3.3a1, rxfp3.3a2, rxfp3.3a3, sbno2a, sbno2b, sh2b3, shfl, si:cabz01093077.1, si:ch211-112c15.8, si:ch211-207e14.4, si:ch211-207g17.3, si:dkey-92i15.4, si:dkeyp-75h12.7, smpd4, socs2, socs4,
socs5b, stat1b, stat2, stat3, stat4, tnfrsf11a, tnfrsf18, traf1, traf2a, traf2b, traf3ip2a, traf3ip2b, traf3ip2l, txndc17, wu:fl23c11, xcr1a.1, xcr1b.1, xcr1b.3, zmp:0000000936, zmp:0000001127

GO term: response to cytokine
Any process that results in a change in state or activity of a cell or an organism (in terms of movement, secretion, enzyme production, gene expression, etc.) as a result of a cytokine stimulus.
Identifier: GO:0034097
Synonyms: response to cytokine stimulus
Parent terms: is a response to peptide
Child terms with annotated genes: response to type I interferon (3); response to type II interferon (2); response to tumor necrosis factor (11); response to interferon-beta (1); response to macrophage colony-stimulating factor (2); response to erythropoietin (2); response to stem cell factor (2); response to interleukin-1 (3); response to interleukin-12 (1); response to interleukin-6 (2); cellular response to cytokine stimulus (119); response to interleukin-17 (8); response to interleukin-7 (1); response to chemokine (34)
